Organism: Homo sapiens
Source: ChIP-Atlas target genes
Method: ChIP-seq peaks within 1 kb of the transcription start site, averaged over public experiments; at most 1,000 genes are listed

Genes ranked by mean peak score (1000):
CITED2, DDX50, RNF220, RPS24, DENR, INO80D, TAF4, JRK, RPS7, YJU2, PFDN4, TCERG1, TLK2, PAXBP1, USP54, ADO, MBTPS2, C8orf33, BPTF, GSK3B, BMS1, KMT5B, ZNF839, QTRT1, GADD45GIP1,
CCDC57, RPS5, PRRC2B, LRP6, EIF4G3, DDX6, SEC62, BTBD10, LRRC37A3, BANP, MAP3K12, USP21, SF3B3, COG4, ETAA1, TMEM94, ERCC6L2, RPL5, NUTM2E, UBE3B, KAT6B, MRPL58, RPL29, NDUFB1, CPSF2,
EPC2, ATP13A1, KANSL1, INTS13, FGFR1OP2, HSF1, BOP1, PRDM2, PRDM15, SUMF1, PIGC, INO80, DDX1, CCSER1, PUF60, RBM15B, ZNF280D, ERGIC2, VAPA, SKA3, MRPL57, KEAP1, PBLD, MCU, HNRNPH3,
VAMP4, GTF3C6, SCAF8, RPL18A, JAK1, MAF1, RPS11, ZKSCAN1, MRPL39, DCAF8, EIF4G1, VPS16, PCED1A, ACYP2, UHMK1, HEXIM2, PPP2R2A, CSDE1, ZNF317, TM9SF4, USP40, ANAPC10, ABCE1, BRPF3, RC3H2,
RAN, TAS1R1, NOL9, SLC9B2, EIF3E, CDC42BPA, ZNF407, GTF2IRD2B, RAD23B, EXOC5, AP5M1, TSSK6, NDUFA13, ZNF532, WDR48, SCN11A, PCMTD2, LYPLAL1, ELMOD1, COQ9, CIAPIN1, SLC15A4, SENP6, CTHRC1, ZNF507,
TANGO6, PHF2, TRIM52, SMARCE1, NAA25, TCF4, ARF3, TMEM260, DGAT1, CEP20, ZFX, REEP3, RBM33, NME6, JMJD1C, QRICH1, EIF3D, TEX10, ADNP, RICTOR, GORAB, TMEM18, TYW3, CRYZ, POFUT1,
PLAGL2, ZBED11, ANXA7, NANP, CCDC91, RCN1, DEDD, CHIC1, OTUB2, TEX22, MNAT1, E2F5, USP10, SAR1B, FBXL17, RPL13, SOCS6, PCNP, ZNF783, CDK12, PRDM10, FAN1, SMARCA4, HDDC2, CTSO,
YARS2, OTUD4, DNPH1, RPL32, NFYC, NAE1, MAK16, KDM5C, DOHH, TMEM268, SLC39A10, PPP4R3A, TXNDC15, RPL6, RPL38, GLO1, ZZZ3, ZNF248, TUBGCP5, SNF8, EEF1AKMT4-ECE2, EEF1AKMT4, DLG5, ALG3, AGK,
SLC25A21, RFX1, PPP4R3B, GRPEL2, RPS4X, LIN9, FEM1A, DYNLT2, ERMARD, SRCAP, SLC16A7, LOC730183, EIF5, ZXDB, USP24, RAD23A, WDR43, SUCO, KAT6A, ASAP1, RPL11, PABPN1, CKS2, SHLD1, NBN,
PCIF1, RPS3, RPL15, NKIRAS1, NDUFS2, DARS1, GPKOW, DUS3L, HNRNPR, NAGLU, TMA16, PDIK1L, NF1, CCNC, GTPBP8, WASHC2A, SFMBT1, DUS1L, ACTR8, ZMYM4, SUGP1, MAU2, AVEN, NACA, IBA57,
USP47, TRUB1, HDAC4, GTF3C5, EIF4B, BMPR1B, TSC1, GFI1B, ADK, SNRNP35, DYNC2I2, PABIR1, ERAP1, UQCRH, LRRC41, EXOSC10, MDM4, ATF1, FOXK2, CENPVL3, NCOA6, MRPL48, MARCHF7, TLK1, ZNF33A,
RPL36A-HNRNPH2, RPL36A, BTK, NARF, COMT, PLEKHM3, RPL37, NR1D2, NDUFAF1, INKA2, GTF3C4, DDX31, DDX20, BTBD2, YWHAE, CEBPG, RPL26L1, DEPTOR, ZNF639, PRMT2, IMPACT, GDI2, DPY19L4, COPS4, ZFP90,
SRSF6, SRSF1, SMG5, RITA1, PTPA, PRKAA1, DDX54, CRAT, DCTN2, ASXL1, TPGS1, MMAA, ZBED1, DHRSX, NSD1, CCDC88C, ZNF76, ZER1, UNC50, TMED10, SUSD1, PGGT1B, GABPB2, FUBP1, DNAJB4,
COA5, CLTC, ATXN7L2, SPG11, SLC44A1, USP30, NIPAL2, DORIP1, CYC1, COPS7B, RPL17-C18orf32, RPL17, KLC1, DDX39B, RPL24, RNF146, RPS12, PRDX6, ARF1, RABGGTA, HERPUD1, SLC16A6, MKS1, MAPK14, FAM149B1,
ECHS1, ECD, ARSG, RPL10A, NRDC, DOT1L, ACBD6, ZNF621, SAV1, RHOBTB1, SMAD1, TMEM80, TANK, DEAF1, RSL1D1, MPC2, DCAF6, ZNF143, RPS28, PPT1, NDUFA7, SF3B6, RUSF1, PAIP1, FAM228B,
ALG13, NR1H3, FAIM, BRWD1, ACP2, RPL7A, NCOA5, MED22, CSNK1E, ZMYND12, PPCS, MTHFD2, ENOSF1, CCDC30, RBM27, CD2AP, ZNF346, USE1, RPS13, ST3GAL3, RPS8, RPS6, OCIAD1, HMGN1, FZD6,
UFC1, MRPL23, GPHN, DNAJC11, CIPC, PPIP5K2, MRPS2, MRPL19, GIN1, EEF1AKMT2, COX7C, PIERCE1, BRAF, ZNF629, VPS52, RPS3A, RPS18, GPN3, FAM216A, CRADD, COA7, TMEM9, KICS2, ZNF282, RPL8,
RABL3, MED28, LRATD2, GTF2E1, RMI1, NCAPG, HNRNPK, GRB2, CDC42, ARL1, ZNF195, PTAR1, POMK, PGS1, KANSL2, HNF4G, UPRT, SETD1A, MRPL3, MAP2K2, FBXL5, CUL5, CREBBP, BCAT1, ABCB7,
ZDHHC21, ZC3H6, RIPK2, REPIN1, POLE3, PDE7A, PARP14, C9orf43, ZNF644, RPL22, RBM22, PRRC2A, NELFA, MAPK1IP1L, KRR1, ADNP2, ZNF197, YWHAB, PPP1R8, MIER3, LRRC58, LRCH3, LONP1, FAM117B, COIL,
CATSPERD, ARCN1, ZNF384, WARS2, STXBP3, SCMH1, PGM1, EFHC1, BRD7, TCF12, NDUFS4, MTA3, HMGN2, DRC8, ZFP62, SMARCC1, SLC39A9, SLC25A11, RNF167, NUDT1, MRTFB, MRM2, KNTC1, ERH, ANKRD13C,
TRAP1, IFNGR2, FBXW8, STXBP4, SEC24C, SDF4, RCC1L, NETO2, MTARC1, HNRNPA3, EIF3A, COX11, B3GALT6, VBP1, TTI1, RPRD1B, RAB8A, NOL8, MRPS7, KLHL20, GGA3, CENPP, ANKFY1, TBC1D14, PURA,
PPM1G, PHF5A, IREB2, DRC4, ADCY6, ACO2, ZNF770, UBAP2L, TOMM40L, TMBIM4, PUM1, GOLGA4, FANCF, LTAP1, ZBTB45, SRRM2, SLTM, HSPA8, EPC1, SRI, RFXANK, PPP1R13B, NRF1, BORCS8, AGA,
RBM26, R3HDM2, ICE2, BACH1, ATF2, RAD54L2, GTF3C3, COPS6, COMMD1, CCT4, TRIM58, TP53BP2, SERBP1, RPL27A, PPAN-P2RY11, PPAN, ITPA, ZNF7, ZNF460, TRIP11, NSFL1C, JAGN1, CHURC1-FNTB, CHURC1, UQCC6,
ZNF148, TRIQK, SMARCA5, SLC12A2, RMND5B, NELFCD, MYO5C, MRPS9, ACBD3, ZNF219, WASHC4, TYSND1, TATDN3, SDHC, NSL1, NME2, YLPM1, THAP1, RPS10-NUDT3, RPS10, RNF6, PAPOLA, PAM, MIER1, L3HYPDH,
JKAMP, HECTD2, FKTN, CNTLN, CAMSAP2, ARID1A, ZNF524, TTC32, SNX5, PSMC3, PARG, NOP14, MGME1, IBTK, HNRNPUL1, H6PD, GRK4, FIZ1, DDX59, TRPS1, TOLLIP, SUB1, SFSWAP, RPS23, RPL34,
RALA, PALB2, HSPA6, HMGCL, DCTN5, CHID1, ATP6AP1L, SPRED1, PHKB, ITFG1, DHX36, PRKACB, NAGPA, GUCY1A1, ATL2, ACOT2, SUPT3H, RACK1, PEX14, NAPEPLD, MACIR, DNTTIP2, SMARCD1, OXA1L, NUDT4B,
GJC1, DUSP3, CIZ1, CCNT2, ZNF830, THOC1, RWDD2B, RAF1, PARP8, NSMAF, ETV6, EBPL, CCT6B, C2CD5, YIPF4, UCK1, PEX3, LUC7L3, EIF3H, DYNLRB2, CASD1, ADAT2, ZNF121, VWA8, MAPKAPK5,
HIPK3, CFAP70, AGBL3, ZXDA, ZNF391, ZHX2, ZCCHC3, XPOT, SPIN3, SNRPE, RNF7, RHBDD3, MRPS5, MRPS14, MRPL44, KMT2D, EWSR1, EPM2A, CYB561, ALKBH3, ZNF605, SLC16A9, RPL37A, DMTF1, DMAC1,
ASPSCR1, SUCLG2, SPIN1, MTRNR2L8, MTHFS, HELZ, GCN1, ZNF692, TMEM242, PPIF, KLHDC1, EMC2, ELOB, AAR2, UBE2E1, TXN, TK2, PRMT6, CCNT1, CCDC90B, ZBTB40, TTC17, RSF1, RFC5, PHYKPL,
KCTD3, DYNC1LI1, AAMDC, ZNF496, UNC79, UBE2E3, TBKBP1, STAG1, NUS1, LRRC8B, IFT22, FNDC3B, BTBD7, UHRF2, UBE4B, SENP1, PPIL3, PFKM, NIF3L1, MICOS10-NBL1, MICOS10, ERICH6, COX16, CCDC71, CARNMT1,
ACVR2B, EXPH5, CSNK1D, ARHGDIA, ALG10B, ZBTB14, SRSF5, RPL12, PMF1-BGLAP, PMF1, MLLT1, LRSAM1, GTF2A1, ELOC, DDX17, ARMC8, TRIM44, TMEM209, SMIM10L1, RPL39, REXO4, PRH1-TAS2R14, GGH, ZBTB35, ZFYVE9,
XBP1, WIZ, SPRYD4, RPS15A, MMADHC, LPAR1, GCFC2, EPHX4, ELK4, EIF2S2, CYRIB, CDKN2AIP, ARL5A, ZNF497, UBE2Z, STK38L, SFT2D3, RPS14, PARD3, HERC4, GULP1, GTF2I, GCLM, CWF19L2, BTC,
TDRD3, RPTOR, NAA38, MAGOH, KSR2, GPATCH3, DCTN1, CHD3, ZNG1E, ZNG1C, ANKRD40, ANGEL1, ZNF628, PTBP2, HNRNPA1, CBX5, BEX3, ARL6, TUT4, TMEM217, TMEM131, TBC1D22B, SKIDA1, CALM2, ZNF623,
ZNF236, ZNF2, UBE2L3, TMEM64, TIGD1, NUDT3, IDNK, EIF4E2, DARS2, CENPL, XKR6, SPAG16, P4HA1, NDST2, MBNL1, FAR2, EIF3B, CLIP4, CAT, AGL, ZNF768, ZNF326, SECISBP2, FJX1, CGGBP1,
CALM1, C3orf38, ASAH2B, SIPA1L1, RPL36, PARP9, MTMR2, HMGB1, HIF1A, EPCAM, DTX3L, ANKRD36C, ZBTB25, ZBTB1, STAG2, ST6GAL1, SNX19, LSM14A, DNAJA3, CLPP, CCDC43, ASCL5, ALG1, SNX27, REV3L,
PTPN4, PPP3CC, POLR2M, PHIP, MTX2, ELAC1, DBR1, ZNF75A, ZNF619, ZBTB20, TIGD7, TET3, SIAH1, SF1, NOL4L, NOL10, MAP3K20, EIF4E, DPP4, COMMD7, SHPRH, NLRX1, GRIP1, DRAM1, ZFP64,
YOD1, VPS54, VDAC2, TEX9, RFX7, NUDCD2, IMPA1, HMMR, GABPB1, ARL14EP, UBR5, SEL1L, POGZ, DCTD, ATE1, ZNF254, RNF169, RASEF, RAB33B, PRRC2C, NSMCE1, NMD3, NFATC3, GPBP1, BEND3,
AKIRIN2, AKAP1, TIGD6, RUVBL1, RNF217, PYROXD1, MRPS34, LUC7L2, HMGXB3, EME2, EEFSEC, TADA3, RCOR1, OMA1, DAB1, CDC5L, ARPC4-TTLL3, ARPC4, ZFR, ZBTB44, YBX1, STRN3, GPR107, ETV3, ATG14,
AP4S1, ZNF23, TET2, RBBP6, POGK, NEK9, IQANK1, SACK1H, ZNG1F, RABEP1, PCNX1, LATS1, EXD2, SPACA6, HPS5, GTF2H1, FOXN3, CFAP418, AADAT, UBE2D3, MPZL3, ACCS, ZSCAN29, ZNF414, UNK,
UBC, TUBGCP4, TMEM106B, PRADC1, KCNQ5, CCT7, RREB1, RBM15, PPP1R2, NAA50, DHRS4L1, COX20, ATP6V1A, TMEM254, PRPF4, MANSC4, LINC02210-CRHR1, KLHL42, ILF3, HNRNPDL, ENOPH1, DBNDD2, CDC26, TAPT1, RBM12B

Factor: N6AMT1 (HemK methyltransferase 2, ETF1 glutamine and histone H4 lysine)
